Organism: Arabidopsis thaliana
Source: Gene Ontology annotations
Aspect: molecular function
Evidence codes: EXP inferred from experiment; IEA electronic annotation

Genes annotated directly (1):
- FAD2 (fatty acid desaturase 2): enables, EXP PMID:1730697; IEA

GO term: acyl-lipid omega-6 desaturase (cytochrome b5) activity
Catalysis of the reaction: a (9Z)-octadecenoyl-containing glycerolipid + 2 Fe(II)-[cytochrome b5] + 2 H+ + O2 = a (9Z,12Z)-octadecadienoyl-containing glycerolipid + 2 Fe(III)-[cytochrome b5] + 2 H2O.
Identifier: GO:0050184
Parent terms: is a oxidoreductase activity, acting on paired donors, with oxidation of a pair of donors resulting in the reduction of molecular oxygen to two molecules of water
